# BATF (basic leucine zipper ATF-like transcription factor)

Organism: Homo sapiens
Source: ChIP-Atlas target genes
Method: ChIP-seq peaks within 1 kb of the transcription start site, averaged over public experiments; at most 1,000 genes are listed

Genes ranked by mean peak score (1000):
SBNO1 EIF4E CASP10 LMNA SLC25A45 THBS4 MTX3 ARL8A UBALD2 LRRFIP2 PMCH ZPBP2 PRPF3 FAM107B SLC25A19 RFFL CLN5 RIN1 CDKAL1 ACTR1B FZR1 GPN1 CCDC121 YJU2B SNX9
MMACHC CCDC163 AIM2 AGTPBP1 ZNF3 ITGB1 RPP30 KRTAP21-3 MSRB1 ARHGAP45 NUB1 RFX5 SLC7A5 GPR18 RAD23A RNF34 ESR1 CCL3 RHEBL1 CCR5 EMP1 ARID3B SDCBP2 PLEKHG2 ASXL1
SRP68 PDCD1LG2 SMG6 HNRNPA1 CBX5 KLRD1 PTPN2 JMY NOP14 IKZF3 ARSB KSR1 ZNF764 CCR7 LZTFL1 TCAF2 BLTP3B RBM22 RANGAP1 STAT3 EHD4 CXCL10 TNFSF14 TRMT112 HSDL2
CYP2R1 SRGN P4HB KIFAP3 RPA3 RBPJ DEDD2 PRUNE1 MINDY1 CPD MORN3 ILF2 CYP4F11 PDE4B MZB1 HILPDA CANX STX11 CLTC MAK CENPM NFKBIA TMEM156 SPATA4 NME1-NME2
NME1 CLINT1 PDAP1 BUD31 PGAP1 PTPN23 SRSF2 MFSD11 PHRF1 GNAI1 TICAM2 PPIP5K2 GIN1 IL12RB1 IL19 ARHGAP15 ASXL2 MAN1A1 NEU1 GPR183 HIVEP1 CFHR4 CD101 ATP2C1 SMARCC1
HNRNPUL1 CNPY3 JMJD1C EMP3 LSM14A SLFN13 TMEM147 H4C13 H3C11 TMEM234 EIF3I SLC9A9 BPHL YTHDF2 MYL6B RIPOR2 AMZ2 PPCDC PURB ATM ERLIN2 PRDM1 SEC24A LNPEP MAP2K3
H4C8 SLC7A11 NCF4 ARHGAP9 SLC3A2 IQGAP2 ELL FKBP15 CTBS TBC1D1 SAMD3 WDR25 WARS1 VCP XPO6 ADK LY9 IL23R WIPF1 STK40 HACD4 PISD MIDN FOSL1 GPR87
TP53BP2 DENND1B SRPRB AMT ZNHIT1 PLOD3 CCR1 RPS29 KDM2A UBL7 GALM MAPK1 DNAL4 APOBR SLC1A4 ILF3 CFLAR LRRC43 ISG20 UBA52 ZNFX1 PPP1R11 H2BC18 CLUH SEPTIN9
PYCR3 CD109 TNFAIP8 POLM IL5 UQCRH LRRC41 GPR171 ELF1 SLX1B SLX1A BOLA2B BOLA2 RBM25 MT2A SARAF INO80B LIN52 DDIT3 TMEM205 RAB5B CCDC159 C6orf136 RBM8A POLDIP3
PPP2R5B RGS1 CLECL1 SPOP ADAT2 IQCB1 EAF2 RAPGEF1 BTRC CAMK2D RCC1 MAST4 TMEM229B PLEKHA1 RPL24 DENR MAPK1IP1L NCF2 HMMR NUDCD2 PSMD9 HPD PTBP1 H4C3 H2AC15
MZF1 MARS1 ABCD2 DPP9 XPOT NFKBIE CD59 UCHL5 RO60 SLFN12L CD226 RPS3A KCTD20 PXT1 GSG1 OSBP TMEM179B SNX10 EEF1A1 KLHL6 EPC2 DCAF8 BIRC3 PLD3 CCDC9
UBE2I SLC39A13 SCAF1 GPR55 MRPL1 BOLA2-SMG1P6 KIFC1 RPL27 EGR2 HADHB C19orf47 PRRC2A PCMT1 ZKSCAN1 FUBP1 DNAJB4 USO1 BPTF RPAP3 CPLANE2 LUC7L2 SLC35A4 APBB3 TOMM40 ODAPH
UBXN4 TRABD2A TRAF1 YARS1 PRDX1 PDE2A IL2RA CTNNAL1 SERPINB8 SUN1 AQP3 FMC1-LUC7L2 FMC1 S1PR1 ISG15 FBXO9 NOLC1 RPL3 DDX49 COPE FBRS SLC1A5 SMDT1 GPR68 POLR3E
COX7A2 SLC25A44 OPA1 PPIL3 NIF3L1 S100PBP CEP120 PA2G4 MYG1 IPPK FNIP1 HSPA13 VASP TNIP3 GPN3 FAM216A PTOV1 SH3GL1 TBL3 NBN SUPT16H SBNO2 GOLGA5 STYK1 SLC60A2
PBXIP1 PLGRKT PMVK SH2D2A NTRK1 SIRT4 LIG4 ABHD13 PARD6A ACD VIM DST BCAT1 LGALS8 SUPT5H ZNRD2 PRKAG1 PNRC2 PRNP KNL1 CARD8 PCBP2 UEVLD GBP6 SESN2
ZC3H10 PROSER1 NHLRC3 TBC1D32 ELK4 ABCA3 PSMD12 NIBAN2 PHB2 MIDEAS THOC1 AURKAIP1 PTCH1 PPP1R15B BUD13 P2RY8 CSTF2T TMEM63B MRPL14 TRIM69 WBP2 SAMSN1 CYP4F8 ZBTB4 POLR2A
KMT5C DNTTIP2 NUFIP1 GPALPP1 ETFDH C4orf46 CLCN3 SRPK2 ZNF219 CRKL PGAM1 SLC35E2A C6orf89 LIMK1 NAMPT CDV3 LRRC59 CUL3 NCOA7 MDC1 RABGAP1L RAB6A GPR3 HMGB1 TVP23B
P4HTM TSSC4 TMEM140 ANK3 VPS8 B3GAT3 KLRG1 TPT1 RAB5A EFHB DEGS1 NAF1 LRP10 TMEM65 SF3A2 RAB18 PLEKHJ1 MARK2 SLC26A11 SGSH ARF4 DDX60L TMEM208 FBXL9P TCTA
RHOA CLDND1 NMI KIF1B GLYCTK DBNDD1 GCNT1 TMEM170A TAB2 TECPR2 CINP UFC1 PRDX5 SEMA3B CREM SH2D5 GDPGP1 CIB1 ACTN4 TPX2 C12orf57 EIF4A1 CCL5 ZFP69B SF3A1
CCDC157 GBA1 DIAPH1 TAF6L GRAP2 FOSL2 LARS1 CIAO2A TXLNB GBP1 UNC45A MAP3K2 CLEC7A POLA2 HAX1 SPTBN5 TM9SF1 MRPL38 PEX6 PUS10 PEX13 LOC388282 HSPE1-MOB4 HSPE1 HSPD1
HNRNPA0 MAZ HSCB CHEK2 MDM2 CTH CD55 RAB43 GTF2H3 EIF2B1 TUT1 DYNLT1 AMPD2 H4C4 IGBP1 HTR2B TMEM167B GLIPR1 CEP85L ELP5 CTDNEP1 POLI MFF C17orf107 SLC9A8
CDK12 FDPS ZBTB43 APOBEC4 DNAJB2 TUFM SH2B1 GGA1 MRPL24 UBQLN1 VTA1 NMBR ATG5 TBC1D17 AKT1S1 SPHK2 RPL18 IL7R LIMS1 AP2S1 GTPBP3 ANO8 BZW2 MTMR4 RAPGEF6
SLAMF7 SCNM1 LYSMD1 TMEM106A TMCO6 ZNF384 USP54 MRPS15 GZF1 AZIN1 PSMD3 ARSG SPAG5 IL21R TIMM44 TBCCD1 DNAJB11 PHF11 CDC50A IVNS1ABP UBALD1 PTK2 NDUFS7 NFX1 ANKRD28
POLR2J3 BSCL2 PSAP EIF2S3 FNTB CHCHD5 CHRNB3 ING4 TMPO TRIM24 MYO18A UBC SYNE1 CTCF OAZ3 MRPL9 TOR2A IL16 TSACC CCT3 TMED1 OPA3 BLMH VMP1 PTRH2
PNKP MAP1LC3B2 GALNT3 ARPC5 IPO4 PRDX3 HERPUD1 APTX CXXC5 PPIB ACBD3 LOC390877 GTF2F1 SLC4A4 RABAC1 VPS29 RAD9B CHMP5 BAG1 SLC67A1 WDR74 SHC1 ZFPL1 CDCA5 LPAR5
VPS37B SKIC3 ARSK KIF3B SYTL3 STX4 HDLBP TBC1D23 IL2RB ZMPSTE24 MRPS23 TLR1 DHDDS SEC24C SEC22B GALNT5 PPP1R12B CKS1B DIPK1A PPME1 C2CD3 GNA13 FXYD2 SH3BP5L APOBEC3D
ABT1 MON2 POLG STAT1 TBL1X EIF3J IRF2 ZC3H12D CCNT1 MCL1 KEAP1 SECISBP2 HHLA2 TENT4B MRTFA DYNLRB1 SYVN1 SRP19 TM7SF3 SPTY2D1 SFI1 ORAI2 ARHGAP25 HELZ2 UNK
RARA PTPRC HYI LMBRD1 CD96 TNFRSF19 KIF3A SCAND1 ST3GAL5 RAVER1 CFAP251 GPR84 SOCS3 AFF1 SHISA5 PICALM UQCC4 SP140L TMUB2 ULK4 GABARAPL1 GBP3 URM1 RPS11 EXD1
CHP1 MAFF PCLAF SPAG8 AHI1 CCRL2 RRP12 CUTA CDK11B MED7 SYNGR4 SLC25A22 TUBA1B SLC25A23 PELI1 PIK3CG OTUD7B DRAP1 C11orf68 COPS7A USPL1 PLK3 PDCD1 DOCK8 TNFAIP3
WDR6 TFPI ERMN TRIP4 REXO1 FAM110A APOBEC3G IPO11 BAZ2A ALDH18A1 PIGX CEP19 CLEC2B SACK1G CMC2 WHR1 DXO ATF3 BHLHE40 STAT6 EVI5 CTSS GSK3A GMCL1 PIK3R2
SAC3D1 RPS27 SF3B2 NF2 ARHGAP17 MBD6 IARS1 GPR19 ZMYM1 ZEB1 RPLP0 CAVIN3 ACADVL ZNF446 ARL4A DYNC2H1 IFT172 ZNHIT2 FAM234A GINM1 KIF22 IL4I1 ATOSB SH2D3C SSBP1
SRCAP LOC730183 APOBEC3F TGFB3 RHEX TIPARP TXLNA RPS6KB2 H4C9 TMEM259 SRSF7 CCSER2 MICOS13 HSD11B1L TFG UTRN CUL1 AP2B1 POGLUT3 SKIC2 NELFE ATXN2L SF3B1 DOT1L KAT7
FAM174C CD68 ADAT1 SLC1A3 METTL13 RAN PDE12 VPS11 FURIN MCCC1 GPR137 RPL6 RGS3 TRAPPC3 IKZF1 BRCA1 IQCH AAGAB POLN HAUS3 FBXO5 HIBADH SOD2 RHBDD3 EWSR1
UBE2Q1 MYOF ECT2 DHX8 RAB24 PRELID1 QTMAN NEMP1 PIK3R6 CST7 RELA IBTK HSD17B8 SLC25A11 RNF167 PRDM10 DLEC1 WDR19 STRIP1 EVI2B SESN1 WASF2 STX5 MGAT5 IRAG2
BAG6 TRMO MACO1 PSMC3IP SS18L2 PAFAH2 PGAP2 H4C12 HSP90AB1 SP100 MX2 SH2B3 NSRP1 FNDC9 EHD1 UBAP1 RMND1 DCPH1 KBTBD6 IL10RA IFRD1 CYB5D2 C9orf72 RGS14 EHBP1L1
KCNAB2 SMIM20 DDX42 CCDC47 EIF3D MBTPS2 SF1 SNX11 IQCF1 VAMP5 LPXN EFEMP2 RPL13A C16orf54 DAXX IMPDH2 JOSD2 MEOX1 NUP93 UBE2O TTC4 NACA RUNX3 EIF4B RBM27
COPS4 TMED5 CCDC18 CARM1 THAP6 SLC71A1 LRRC23 DRC9 SF3B6 FAM228B PRRG2 NOSIP SNX17 EIF2B4 TNPO1 NOCT CACYBP TDP1 RASSF1 OGG1 TMEM222 CNIH1 SAP30BP RECQL5 PSMB5
TUBA4A CERS5 SIGLECL1 SLC33A1 RCN3 CDC14B CNTRL PIAS1 ZZEF1 PPIL4 FERMT3 RACGAP1 RUNX1 HCAR1 SLC35E2B GPANK1 CSNK2B ANKRD17 MAT2B ZCWPW1 MRPL17 MEPCE NAA16 MTRF1 ITPRIP
SEC14L1 FOS SMPD1 RAD50 PMFBP1 SPRYD4 ITGAL NBEAL1 SUCLG2 TPP2 RTTN RASSF5 ASPM CSNK1G2 ZCWPW2 AZI2 RPL35A PRSS27 DAD1 CCDC117 XRRA1 SPCS2 SKA1 TBC1D25 CHD1
USF1 VCF1 ANAPC10 ABCE1 TMED2 SGO1 RBM15B VWA5A FADD SERTAD1 MAP7D1 ANKRD13C EIF5 CD28 EPRS1 APOL2 RNF139 RIC8A BET1L AGO3 ERCC1 RTN4 ZCCHC8 GTF2B EMSY
